Organism: Homo sapiens
Source: DSigDB
Evidence: approved drug, PubChem bioassay activity

Targets (6):
- ABCB1 (ATP binding cassette subfamily B member 1)
- ABCC8 (ATP binding cassette subfamily C member 8): EC50 8.8 uM; EC50 23.5 uM; EC50 31.0 uM; EC50 33.0 uM
- CYP1A2 (cytochrome P450 family 1 subfamily A member 2)
- CYP2D6 (cytochrome P450 family 2 subfamily D member 6 (gene/pseudogene)): Potency 7.9433 uM
- KCNJ11 (potassium inwardly rectifying channel subfamily J member 11): EC50 8.8 uM; EC50 23.5 uM; EC50 31.0 uM; EC50 33.0 uM
- KCNJ8 (potassium inwardly rectifying channel subfamily J member 8)

Compound: diazoxide
